microRNA set: GO0021955 central nervous system neuron axonogenesis
Species: Rattus norvegicus
Database: miEAA, miRWalk GO mature

microRNAs (3):
rno-miR-132-3p, rno-miR-21-5p, rno-miR-494-3p
